Disease: Arthralgia
Species: Homo sapiens
Database: DisGeNET, all sources
UMLS: C0003862
Class: Sign or Symptom

Score 0.3 or more (2):
MVK, CSF3

Score 0.1 to 0.3 (157):
HFE, IL6, SLC40A1, NLRP3, IL1RN, IL10, MEFV, PRTN3, TNXB, DSE, TET2, NOD2, ANTXR2, APC, APOB, FAS, ASAH1, ATP7B, C1QA, C1R, C4A, CAV1, CD247, CD19, MS4A1,
CD81, CLCNKB, CCR1, CCR6, COL2A1, COL9A1, COL9A2, COL9A3, COL11A1, COL11A2, COMP, COPA, CPOX, CR2, CCN2, CTLA4, CTNNB1, CYP19A1, DDB2, SLC26A2, ELN, ENG, EPOR, ERCC2, ERCC3,
ERCC4, ERCC5, FLG, FTL, GLA, GTF2I, HBB, HGD, HLA-B, HLA-DPA1, HLA-DPB1, HLA-DQA1, HLA-DQB1, HLA-DRB1, HMBS, HPGD, IL2RA, IL2RB, IL12A, IL12B, IRAK1, IRF5, JAK2, LDLR, LIMK1,
LMNA, MATN3, MECP2, MIF, MMP2, MPL, NFKB1, NFKB2, NOTCH2, PHEX, PLCG2, PRKCD, PSMB4, PSMB8, PSMB9, PTH1R, PTPN2, RFC2, MSMO1, ATXN2, TRAPPC2, SFRP4, SLC12A3, SLCO2A1, SPP1,
STAT4, MLX, TLR4, TNFRSF1A, TRPS1, TYROBP, VCP, CLIP2, XPA, XPC, KLRC4, TNFSF12, BAZ1B, AIP, PSTPIP1, CHST3, GTF2IRD1, LPIN2, TMEM94, MFN2, MAFB, SH2B3, SEPTIN9, SRCAP, AFG3L2,
TREX1, TNFRSF13B, LEMD3, LDLRAP1, PTPN22, TBL2, ICOS, POMP, PIGT, ERAP1, TREM2, ASPN, UFSP2, ANKH, NLRC4, ABCG5, ABCG8, ANKRD55, GPR101, GNPTG, TUBB6, LMNB2, OTULIN, NLRP12, TNFRSF13C,
LACC1, IL23R, PCSK9, UBAC2, CCDST, RNU4ATAC, IL12A-AS1

Score below 0.1, mostly text-mined (89):
CRP TNF BRAF ACR DPP4 IL1B CXCL8 MMP3 PTGS2 TTN VDR ABO ACAN BDNF BMP2 BTF3P11 C4BPA CALCA CASR CD40 CD40LG COL1A1 COX8A CPA1 CYP2A6
CYP17A1 CYP27B1 ACE ESRRB F2RL1 F8 FCGR1A FCGR1BP HMGCR IFNB1 IL1A ITPA LRP1 MAPT MCC MMP1 MMP8 MT-CO2 TNFRSF11B P2RX7 PAFAH1B1 PDCD1 ENPP1 ABCB1 PMAIP1
PRNP CCL8 SLC5A2 SLC6A4 SNRPG SPR PRDX2 TFR2 TIMP4 TLR2 TPMT VEGFA YWHAE TCL1A PDE5A TNFRSF11A NR1I2 IL32 ABCB6 UST PSIP1 SAMD4A SF3B1 PADI4 PANX1
KIFBP ACAD8 IL37 CD274 SLC52A1 CFAP97 TRPV4 CARD14 AGBL2 PDCD1LG2 GGTLC1 ASXL1 LOC102724197 MTCO2P12
